GO term: DNA double-strand break processing
Species: Danio rerio
Database: Gene Ontology annotations
Description: The 5' to 3' exonucleolytic resection of the DNA at the site of the break to form a 3' single-strand DNA overhang.
Identifier: GO:0000729
Parent terms: is a DNA metabolic process; part of double-strand break repair
Child terms with annotated genes: DNA double-strand break processing involved in repair via single-strand annealing (4)
Aspect: biological process
Evidence codes: IBA biological aspect of ancestor; ISS sequence or structural similarity

Genes annotated directly (3):
- smarcad1a (SNF2 related chromatin remodeling ATPase with DExD box 1a): involved in, ISS; IBA
- smarcad1b (SNF2 related chromatin remodeling ATPase with DExD box 1b): involved in, ISS; IBA
- nbn (nibrin): involved in, ISS

Further genes annotated to more specific terms (4):
- helq (helicase, POLQ like)
- rad52 (RAD52 homolog, DNA repair protein)
- rbbp8 (retinoblastoma binding protein 8)
- rbbp8nl (RBBP8 N-terminal like)
